# chloride transport

Organism: Saccharomyces cerevisiae S288C
Source: Gene Ontology annotations
Aspect: biological process
Evidence codes: IEA electronic annotation; IMP mutant phenotype

The directed movement of chloride into, out of or within a cell, or between cells, by means of some agent such as a transporter or pore.

Genes annotated directly (2):
- GEF1 (Gef1p): involved in, IEA
- YHL008C (uncharacterized protein): involved in, IMP PMID:18378800

Further genes annotated to more specific terms (4):
YCR023C, SUL1, SUL2, VHC1

Identifier: GO:0006821
Parent terms: is a monoatomic anion transport; is a inorganic anion transport
Child terms with annotated genes: chloride transmembrane transport (5)
